Set: ASB2
Species: Homo sapiens
Database: Harmonizome dataset NURSA Protein-Protein Interactions
Description: ankyrin repeat and SOCS box containing 2. This gene encodes a member of the ankyrin repeat and SOCS box-containing (ASB) protein family. These proteins play a role in protein degradation by coupling suppressor of cytokine signalling (SOCS) proteins with the elongin BC complex. The encoded protein is a subunit of a multimeric E3 ubiquitin ligase complex that mediates the degradation of actin-binding proteins. This gene plays a role in retinoic acid-induced growth inhibition and differentiation of myeloid leukemia cells. Alternatively spliced transcript variants encoding multiple isoforms have been observed for this gene. [provided by RefSeq, Jan 2011] (NCBI Entrez Gene Database, 51676)
Link: http://www.ncbi.nlm.nih.gov/gene/51676
Set type: interacting protein
Association: protein-protein associations by co-occurrence of proteins in complexes recovered using IP-MS
Measurement: protein complex by immuno-precipitation followed by mass spectrometry

Genes (1):
METTL3
